Gene set: Nova syndrome
Species: Homo sapiens
Database: Enrichr library Rare Diseases GeneRIF Gene Lists
Set type: genes associated with a disease
Resource: https://www.ncbi.nlm.nih.gov/gene/about-generif

Genes (36):
- ABCC2 (ATP binding cassette subfamily C member 2)
- ALDH18A1 (aldehyde dehydrogenase 18 family member A1)
- APC (APC regulator of Wnt signaling pathway)
- ATP8B1 (ATPase phospholipid transporting 8B1)
- CACNA1A (calcium voltage-gated channel subunit alpha1 A)
- COL3A1 (collagen type III alpha 1 chain)
- COL4A5 (collagen type IV alpha 5 chain)
- CYP1A2 (cytochrome P450 family 1 subfamily A member 2)
- DPP6 (dipeptidyl peptidase like 6)
- EFTUD2 (elongation factor Tu GTP binding domain containing 2)
- ESR1 (estrogen receptor 1)
- ESR2 (estrogen receptor 2)
- F2 (coagulation factor II, thrombin)
- F5 (coagulation factor V)
- GPER1 (G protein-coupled estrogen receptor 1)
- IL10 (interleukin 10)
- IL6 (interleukin 6)
- KIF11 (kinesin family member 11)
- KMT2D (lysine methyltransferase 2D)
- LOXL1 (lysyl oxidase like 1)
- LRP5 (LDL receptor related protein 5)
- LRRC4C (leucine rich repeat containing 4C)
- MECP2 (methyl-CpG binding protein 2)
- NDUFAF6 (NADH:ubiquinone oxidoreductase complex assembly factor 6)
- NOVA1 (NOVA alternative splicing regulator 1)
- NRAS (NRAS proto-oncogene, GTPase)
- ORC4 (origin recognition complex subunit 4)
- POR (cytochrome p450 oxidoreductase)
- RARRES2 (retinoic acid receptor responder 2)
- STK11 (serine/threonine kinase 11)
- STRADA (STE20 related adaptor alpha)
- TGFB1 (transforming growth factor beta 1)
- TNF (tumor necrosis factor)
- TRPS1 (transcriptional repressor GATA binding 1)
- TTC7A (tetratricopeptide repeat domain 7A)
- VHL (von Hippel-Lindau tumor suppressor)
